ADP phosphatase activity
Homo sapiens, Gene Ontology annotations

Catalysis of the reaction: ADP + H2O = AMP + phosphate + H+.

Identifier: GO:0043262
Synonyms: adenosine-diphosphatase activity
Parent terms: is a nucleoside diphosphate phosphatase activity
Aspect: molecular function
Evidence codes: EXP inferred from experiment; IDA direct assay; IEA electronic annotation; ISS sequence or structural similarity

Genes annotated directly (10):
- CANT1 (calcium activated nucleotidase 1): enables, IDA PMID:16835225
- SLC25A42 (solute carrier family 25 member 42): enables, IDA PMID:19429682
- ENTPD3 (ectonucleoside triphosphate diphosphohydrolase 3): enables, EXP PMID:10231536; EXP PMID:11300774; EXP PMID:15966724; EXP PMID:9675246; 1 more
- ALPL (alkaline phosphatase, biomineralization associated): enables, ISS; IEA
- ENTPD5 (ectonucleoside triphosphate diphosphohydrolase 5): enables, IDA PMID:10400613; IEA
- PGP (phosphoglycolate phosphatase): enables, IEA
- ENTPD2 (ectonucleoside triphosphate diphosphohydrolase 2): enables, EXP PMID:10510450; EXP PMID:12888562; EXP PMID:16101300; EXP PMID:18404504; 1 more
- ENTPD1 (ectonucleoside triphosphate diphosphohydrolase 1): enables, EXP PMID:8529670; EXP PMID:8626624; EXP PMID:8955160; EXP PMID:8996251; 1 more
- ENTPD8 (ectonucleoside triphosphate diphosphohydrolase 8): enables, EXP PMID:17095758; IEA
- ADPRM (ADP-ribose/CDP-alcohol diphosphatase, manganese dependent): enables, IEA
